# Norovirus Hu/Norwalk/10173/2009/VNM NTPase (gene: POL)

Organism: Homo sapiens
Source: Enrichr library Virus-Host PPI P-HIPSTer 2020
Set type: human proteins that interact, or are predicted to interact, with a virus or viral protein
Resource: http://phipster.org/

Genes (17):
GRB2, YWHAH, YWHAB, STAT1, BRCA1, CLPB, MDN1, DNAH12, YWHAE, YWHAZ, SRC, YWHAG, PKM, YWHAQ, TK1, CFTR, VCP
